Organism: Homo sapiens
Source: Harmonizome dataset GO Biological Process Annotations 2015
Set type: biological process

Genes (16):
MRI1, BHMT2, ENOPH1, EIF2B1, EIF2B4, ADI1, BHMT, EIF2B2, GOT1, MTRR, MTHFR, MTAP, MTR, APIP, MTHFD1, MTHFD2L

Gene list: methionine biosynthetic process
The chemical reactions and pathways resulting in the formation of methionine (2-amino-4-(methylthio)butanoic acid), a sulfur-containing, essential amino acid found in peptide linkage in proteins. (Gene Ontology, GO_0009086)
Link: http://amigo.geneontology.org/amigo/term/GO:0009086
